# Synophrys

Organism: Homo sapiens
Source: Human Phenotype Ontology gene annotations

Meeting of the medial eyebrows in the midline.

Genes with this phenotype in their diseases (219):
- CHMP1A (charged multivesicular body protein 1A): pontocerebellar hypoplasia type 8 (OMIM:614961, 1/6)
- KCNMA1 (potassium calcium-activated channel subfamily M alpha 1): Liang-Wang syndrome (OMIM:618729, 1/5)
- PPFIA3: PPFIA3-related neurodevelopmental disorder (OMIM:621122, 1/3)
- BMP2: short stature, facial dysmorphism, and skeletal anomalies with or without cardiac anomalies 1 (OMIM:617877, 5/9)
- DHX30: neurodevelopmental disorder with severe motor impairment and absent language (OMIM:617804, 2/12)
- ASH1L: intellectual developmental disorder, autosomal dominant 52 (OMIM:617796, 1/1)
- MITF (melanocyte inducing transcription factor): Waardenburg syndrome type 2A (OMIM:193510); Waardenburg-Shah syndrome (ORPHA:897, frequent)
- RAC1: intellectual developmental disorder, autosomal dominant 48 (OMIM:617751, 1/7)
- TOE1: pontocerebellar hypoplasia type 7 (OMIM:614969, 1/13)
- FBXO31: intellectual developmental disorder, autosomal recessive 45 (OMIM:615979, 4/5)
- RAB34: orofaciodigital syndrome 20 (OMIM:620718, 1/4)
- WAC: Facial dysmorphism-developmental delay-behavioral abnormalities syndrome due to 10p11.21p12.31 microdeletion (ORPHA:284169, occasional); DeSanto-Shinawi syndrome due to WAC point mutation (OMIM:616708); Facial dysmorphism-developmental delay-behavioral abnormalities syndrome due to WAC point mutation (ORPHA:466950, occasional)
- AFF4: cognitive impairment - coarse facies - heart defects - obesity - pulmonary involvement - short stature - skeletal dysplasia syndrome (OMIM:616368, 3/3); Cognitive impairment-coarse facies-heart defects-obesity-pulmonary involvement-short stature-skeletal dysplasia syndrome (ORPHA:444077, very frequent)
- HGSNAT: mucopolysaccharidosis type 3C (OMIM:252930, 1/11)
- XYLT1: Desbuquois dysplasia 2 (OMIM:615777); XYLT1-CDG (ORPHA:370930, frequent)
- ABCA5: Gingival fibromatosis-hypertrichosis syndrome (ORPHA:2026, occasional)
- KDM1A: palatal anomalies-widely spaced teeth-facial dysmorphism-developmental delay syndrome (OMIM:616728, occasional); Palatal anomalies-widely spaced teeth-facial dysmorphism-developmental delay syndrome (ORPHA:477993, occasional)
- SMARCA2: blepharophimosis-impaired intellectual development syndrome (OMIM:619293, 4/14)
- SMC3: Cornelia de Lange syndrome 3 (OMIM:610759, 14/18); Cornelia de Lange syndrome (ORPHA:199, very frequent)
- TRIO: intellectual developmental disorder, autosomal dominant 44, with microcephaly (OMIM:617061, 4/14); Micrognathia-recurrent infections-behavioral abnormalities-mild intellectual disability syndrome (ORPHA:476126, frequent)
- CCDC47: trichohepatoneurodevelopmental syndrome (OMIM:618268, 3/4)
- UQCC2: mitochondrial complex III deficiency nuclear type 7 (OMIM:615824, 1/1)
- PACS2: developmental and epileptic encephalopathy, 66 (OMIM:618067, 4/13)
- EBF3: hypotonia, ataxia, and delayed development syndrome (OMIM:617330, 1/8)
- MED27: neurodevelopmental disorder with spasticity, cataracts, and cerebellar hypoplasia (OMIM:619286, 1/14)
- ADAT3: Intellectual disability-strabismus syndrome (ORPHA:363528, occasional)
- ZNF699: DEGCAGS syndrome (OMIM:619488, 1/13)
- MAB21L1: cerebellar, ocular, craniofacial, and genital syndrome (OMIM:618479, 1/1); Cerebello-oculo-facio-genital syndrome (ORPHA:495875, frequent)
- MED13: intellectual developmental disorder 61 (OMIM:618009)
- NAGLU: mucopolysaccharidosis type 3B (OMIM:252920)
- UFC1: neurodevelopmental disorder with spasticity and poor growth (OMIM:618076, 1/8)
- CDC42: Takenouchi-Kosaki syndrome (OMIM:616737); Takenouchi-Kosaki syndrome (ORPHA:487796, occasional)
- BCAS3: Hengel-Maroofian-Schols syndrome (OMIM:619641, 10/15)
- NUDT2: intellectual developmental disorder with or without peripheral neuropathy (OMIM:619844, 1/1)
- CNTNAP2 (contactin associated protein 2): cortical dysplasia-focal epilepsy syndrome (OMIM:610042, 2/42)
- FEM1B (fem-1 homolog B): neurodevelopmental disorder with behavioral, ear, and skeletal abnormalities (OMIM:621263, 1/5)
- PPP1R15B: Primary microcephaly-mild intellectual disability-young-onset diabetes syndrome (ORPHA:391408, occasional)
- KICS2: autosomal recessive intellectual developmental disorder 83 (OMIM:621100, 1/6)
- FLNA: Melnick-Needles syndrome (OMIM:309350, 1/1)
- DYM: Dyggve-Melchior-Clausen disease (OMIM:223800, 1/2)
- EDNRB: Waardenburg-Shah syndrome (ORPHA:897, frequent)
- SLC32A1 (solute carrier family 32 member 1): developmental and epileptic encephalopathy 114 (OMIM:620774, 1/4)
- UGP2: developmental and epileptic encephalopathy, 83 (OMIM:618744, 1/15)
- PTCH1: holoprosencephaly 7 (OMIM:610828, 1/4)
- PCDHGC4: neurodevelopmental disorder with poor growth and skeletal anomalies (OMIM:619880, 3/19)
- LEMD3: 12q14 microdeletion syndrome (ORPHA:94063, occasional)
- CDON: holoprosencephaly 11 (OMIM:614226)
- ZNF711: intellectual developmental disorder, X-linked 97 (OMIM:300803, 3/11)
- CHRNA7: chromosome 15q13.3 microdeletion syndrome (OMIM:612001, 3/19)
- SCN4A: congenital myopathy 22A, classic (OMIM:620351, 1/5); congenital myopathy 22B (OMIM:620369, 1/10)
- GPR101 (G protein-coupled receptor 101): Acromegaly (ORPHA:963, frequent)
- NKX6-2 (NK6 homeobox 2): spastic ataxia 8, autosomal recessive, with hypomyelinating leukodystrophy (OMIM:617560, 1/7)
- WARS1: neurodevelopmental disorder with microcephaly and speech delay, with or without brain abnormalities (OMIM:620317, 2/3)
- ARX: corpus callosum agenesis-abnormal genitalia syndrome (OMIM:300004)
- SNAI2: Piebaldism (ORPHA:2884, occasional)
- AMMECR1: midface hypoplasia, hearing impairment, elliptocytosis, and nephrocalcinosis (OMIM:300990, 1/1)
- POLR3A: Wiedemann-Rautenstrauch syndrome (ORPHA:3455, frequent)
- ATP6V1B2: Zimmermann-Laband syndrome 2 (OMIM:616455, 1/2)
- CHSY1 (chondroitin sulfate synthase 1): temtamy preaxial brachydactyly syndrome (OMIM:605282)
- FGF3: Deafness with labyrinthine aplasia, microtia, and microdontia (ORPHA:90024, occasional)
- TFE3: intellectual developmental disorder, X-linked, syndromic, with pigmentary mosaicism and coarse facies (OMIM:301066, 1/2)
- GABRA3: epilepsy, X-linked 2, with or without impaired intellectual development and dysmorphic features (OMIM:301091, 1/15)
- HIVEP2: intellectual developmental disorder, autosomal dominant 43 (OMIM:616977, 2/9)
- PAX3: Waardenburg syndrome type 1 (OMIM:193500, 8/8); Waardenburg syndrome type 3 (OMIM:148820); Waardenburg syndrome type 1 (ORPHA:894, frequent)
- PHF8: X-linked intellectual disability, Siderius type (ORPHA:85287, occasional); intellectual developmental disorder, X-linked, syndromic, Siderius type (OMIM:300263)
- NIPBL: Cornelia de Lange syndrome 1 (OMIM:122470, 46/49); Cornelia de Lange syndrome (ORPHA:199, very frequent)
- CASP2: intellectual developmental disorder, autosomal recessive 80, with variant lissencephaly (OMIM:620653, 1/3)
- CHD5: parenti-mignot neurodevelopmental syndrome (OMIM:619873, 2/16)
- UGDH: developmental and epileptic encephalopathy, 84 (OMIM:618792, 2/30)
- KDM6B: neurodevelopmental disorder with coarse facies and mild distal skeletal abnormalities (OMIM:618505, 3/3)
- FBXL4: mitochondrial DNA depletion syndrome 13 (OMIM:615471, 4/28)
- EMILIN1: arterial tortuosity-bone fragility syndrome (OMIM:620908, 1/5)
- MAPRE2: skin creases, congenital symmetric circumferential, 2 (OMIM:616734, 1/4)
- OGT: intellectual developmental disorder, X-linked 106 (OMIM:300997, 1/3)
- AIP (AHR interacting HSP90 co-chaperone): Acromegaly (ORPHA:963, frequent)
- WDR83OS (WD repeat domain 83 opposite strand): neurodevelopmental disorder with variable familial hypercholanemia (OMIM:621016, 2/3)
- WNT4: Müllerian aplasia and hyperandrogenism (ORPHA:247768, occasional)
- CWF19L1: autosomal recessive spinocerebellar ataxia 17 (OMIM:616127, 1/1); Autosomal recessive cerebellar ataxia due to CWF19L1 deficiency (ORPHA:453521, frequent)
- HECTD4: neurodevelopmental disorder with seizures, spasticity, and complete or partial agenesis of the corpus callosum (OMIM:620250, 1/7)
- PRKG2: acromesomelic dysplasia 4 (OMIM:619636, 2/3)
- NDST1: intellectual developmental disorder, autosomal recessive 46 (OMIM:616116, 1/8)
- STAG1: STAG1-related intellectual disability-facial dysmorphism-gastroesophageal reflux syndrome (ORPHA:502434, occasional)
- NANS: spondyloepimetaphyseal dysplasia, Genevieve type (OMIM:610442)
- KCNN3: Zimmermann-Laband syndrome 3 (OMIM:618658, 2/3)
- KIF26A: cortical dysplasia, complex, with other brain malformations 11 (OMIM:620156, 1/4)
- BORCS8: neurodegeneration, infantile-onset, with optic atrophy and brain abnormalities (OMIM:620987, 2/5)
- EIF4A2: neurodevelopmental disorder with hypotonia and speech delay, with or without seizures (OMIM:620455, 1/1)
- TRIM8 (tripartite motif containing 8): focal segmental glomerulosclerosis and neurodevelopmental syndrome (OMIM:619428, 2/5)
- ESAM: neurodevelopmental disorder with intracranial hemorrhage, seizures, and spasticity (OMIM:620371, 1/1)
- TMCO1: craniofacial dysmorphism, skeletal anomalies, and impaired intellectual development 1 (OMIM:213980, 11/11); Cerebrofaciothoracic dysplasia (ORPHA:1394, frequent)
- RAI1: Smith-Magenis syndrome (ORPHA:819, very frequent); Smith-Magenis syndrome (OMIM:182290, 6/12)
- ANKRD11: KBG syndrome (OMIM:148050, 5/7); KBG syndrome (ORPHA:2332, frequent)
- PSMC3: deafness, cataract, impaired intellectual development, and polyneuropathy (OMIM:619354, 1/3)
- ZMYND11: intellectual developmental disorder, autosomal dominant 30, with speech delay and behavioral abnormalities (OMIM:616083, 1/7)
- CSNK2A1 (casein kinase 2 alpha 1): Okur-Chung neurodevelopmental syndrome (OMIM:617062, 1/5)
- UBR5: neurodevelopmental disorder with speech delay and behavioral abnormalities (OMIM:621372, 1/1)
- TALDO1: transaldolase deficiency (OMIM:606003)
- KIFBP: Goldberg-Shprintzen syndrome (OMIM:609460)
- CUL4B (cullin 4B): X-linked intellectual disability, Cabezas type (ORPHA:85293, very frequent)
- TRAPPC9: intellectual developmental disorder, autosomal recessive 13 (OMIM:613192, occasional); Intellectual disability-obesity-brain malformations-facial dysmorphism syndrome (ORPHA:352530, very frequent)
- SPTBN1: developmental delay, impaired speech, and behavioral abnormalities (OMIM:619475, 1/29)
- PAN2 (poly(A) specific ribonuclease subunit PAN2): developmental delay with variable cardiac and renal congenital anomalies and dysmorphic facies (OMIM:621384, 2/5)
- GNS: mucopolysaccharidosis type 3D (OMIM:252940, 1/3)
- IL1RAPL1: intellectual developmental disorder, X-linked 21 (OMIM:300143, 3/5)
- TBCK: hypotonia, infantile, with psychomotor retardation and characteristic facies 3 (OMIM:616900, 1/15); TBCK-related encephalopathy-severe hypotonia-craniofacial dysmorphism syndrome (ORPHA:488632, very rare)
- TAF4: intellectual developmental disorder, autosomal dominant 73 (OMIM:620450, 1/1)
- SMC1A: Cornelia de Lange syndrome 2 (OMIM:300590); developmental and epileptic encephalopathy, 85, with or without midline brain defects (OMIM:301044, 1/1); Cornelia de Lange syndrome (ORPHA:199, very frequent)
- PTBP1: STAD syndrome (OMIM:621495, 2/26)
- EHMT1 (euchromatic histone lysine methyltransferase 1): Kleefstra syndrome 1 (OMIM:610253, frequent); Kleefstra syndrome due to 9q34 microdeletion (ORPHA:96147, frequent)
- HDAC8: Cornelia de Lange syndrome 5 (OMIM:300882, 5/5); Cornelia de Lange syndrome (ORPHA:199, very frequent)
- ZBTB20: Primrose syndrome (OMIM:259050); Intellectual disability-cataracts-calcified pinnae-myopathy syndrome (ORPHA:3042, frequent)
- CERT1: intellectual disability, autosomal dominant 34 (OMIM:616351, 1/3)
- UBE2A: X-linked intellectual disability, Nascimento type (ORPHA:163956, frequent); intellectual developmental disorder, X-linked, syndromic, Nascimento type (OMIM:300860, 8/8)
- TMEM147: neurodevelopmental disorder with facial dysmorphism, absent language, and pseudo-pelger-huet anomaly (OMIM:620075, 7/22)
- CLCN3: neurodevelopmental disorder with hypotonia and brain abnormalities (OMIM:619512, 1/9)
- ADAMTS3: hennekam lymphangiectasia-lymphedema syndrome 3 (OMIM:618154, 1/2)
- SPEN: Radio-Tartaglia syndrome (OMIM:619312, 9/32)
- ASXL3: Bainbridge-Ropers syndrome (OMIM:615485, 2/12); Bainbridge-Ropers syndrome (ORPHA:352577, occasional)
- SLC25A24: Fontaine progeroid syndrome (OMIM:612289)
- TRAPPC10: neurodevelopmental disorder with microcephaly, short stature, and speech delay (OMIM:620027)
- FHL1: Uruguay faciocardiomusculoskeletal syndrome (OMIM:300280, 2/3)
- PSMD12 (proteasome 26S subunit, non-ATPase 12): 17q24.2 microdeletion syndrome (ORPHA:529962, frequent)
- ARL3: Joubert syndrome 35 (OMIM:618161)
- TASP1: Suleiman-El-Hattab syndrome (OMIM:618950, 4/4)
- KCNH1: Zimmermann-Laband syndrome 1 (OMIM:135500)
- FRA10AC1: neurodevelopmental disorder with growth retardation, dysmorphic facies, and corpus callosum abnormalities (OMIM:620113, 2/5)
- ASXL1: Bohring-Opitz syndrome (ORPHA:97297, frequent)
- JKAMP: neurodevelopmental disorder with seizures and impaired intellectual and language development (OMIM:621533, 7/7)
- NSUN2: intellectual developmental disorder, autosomal recessive 5 (OMIM:611091)
- RAD21: Cornelia de Lange syndrome 4 (OMIM:614701, 3/5); Cornelia de Lange syndrome (ORPHA:199, very frequent)
- GTF3C3: neurodevelopmental disorder with dysmorphic facies, brain anomalies, and seizures (OMIM:621201, 2/2)
- ZNF407: short stature, impaired intellectual development, microcephaly, hypotonia, and ocular anomalies (OMIM:619557, 2/2)
- COX5A: mitochondrial complex IV deficiency, nuclear type 20 (OMIM:619064, 1/2)
- JARID2: developmental delay with variable intellectual disability and dysmorphic facies (OMIM:620098, 1/16)
- KDM4B: intellectual developmental disorder, autosomal dominant 65 (OMIM:619320, 2/9)
- PHIP: PHIP-related behavioral problems-intellectual disability-obesity-dysmorphic features syndrome (ORPHA:589905, frequent); PHIP-related behavioral problems-intellectual disability-obesity-dysmorphic features syndrome (OMIM:617991)
- KNL1 (kinetochore scaffold 1): microcephaly 4, primary, autosomal recessive (OMIM:604321, 4/4)
- BPTF: 17q24.2 microdeletion syndrome (ORPHA:529962, frequent)
- ASXL2: Shashi-Pena syndrome (OMIM:617190, 2/6)
- HSPA9: even-plus syndrome (OMIM:616854, 3/3)
- AHDC1: AHDC1-related intellectual disability - obstructive sleep apnea - mild dysmorphism syndrome (OMIM:615829, 3/8)
- TRMT1: intellectual developmental disorder, autosomal recessive 68 (OMIM:618302, 3/5)
- PIGN: Multiple congenital anomalies-hypotonia-seizures syndrome (ORPHA:280633, occasional)
- RPS23: brachycephaly, trichomegaly, and developmental delay (OMIM:617412, 1/2)
- ACTB: ACTB-associated syndromic thrombocytopenia (OMIM:620475, 3/6)
- ARID2: Coffin-Siris syndrome 6 (OMIM:617808, 1/2)
- SMS (spermine synthase): intellectual developmental disorder, X-linked, syndromic, Snyder-Robinson type (OMIM:309583, 2/2); X-linked intellectual disability, Snyder type (ORPHA:3063, occasional)
- CDK10: Al Kaissi syndrome (OMIM:617694, 1/9)
- KCNK4: facial dysmorphism, hypertrichosis, epilepsy, intellectual/developmental delay, and gingival overgrowth syndrome (OMIM:618381, 1/3)
- TBCD: early-onset progressive diffuse brain atrophy-microcephaly-muscle weakness-optic atrophy syndrome (OMIM:617193, 1/7)
- MARK2: autosomal dominant intellectual developmental disorder 76 (OMIM:621285, 1/28)
- HNRNPU: 1q44 microdeletion syndrome (ORPHA:238769, occasional)
- CACHD1: Davis-Wells syndrome (OMIM:621566, 1/3)
- MASP1: 3MC syndrome 1 (OMIM:257920, 1/3)
- BRD4 (bromodomain containing 4): Cornelia de Lange syndrome 6 (OMIM:620568, 8/13); Cornelia de Lange syndrome (ORPHA:199, very frequent)
- TAF1: X-linked intellectual disability-global development delay-facial dysmorphism-sacral caudal remnant syndrome (ORPHA:480907, occasional); intellectual developmental disorder, X-linked, syndromic 33 (OMIM:300966, 4/8)
- VPS33A: mucopolysaccharidosis-plus syndrome (OMIM:617303, 1/2)
- KLF13: chromosome 15q13.3 microdeletion syndrome (OMIM:612001, 3/19)
- PLOD1: Kyphoscoliotic Ehlers-Danlos syndrome due to lysyl hydroxylase 1 deficiency (ORPHA:1900, occasional)
- ZNF292: intellectual developmental disorder, autosomal dominant 64 (OMIM:619188, 1/15)
- CDC42BPB: Chilton-Okur-Chung neurodevelopmental syndrome (OMIM:619841, 1/14)
- SLC4A10: neurodevelopmental disorder with hypotonia and characteristic brain abnormalities (OMIM:620746, 2/11)
- CDH2: agenesis of corpus callosum, cardiac, ocular, and genital syndrome (OMIM:618929, 1/9)
- BICRA: Coffin-Siris syndrome 12 (OMIM:619325, 4/12)
- FREM1: Non-syndromic metopic craniosynostosis (ORPHA:3366, frequent)
- KIT: Piebaldism (ORPHA:2884, occasional)
- CLP1: pontocerebellar hypoplasia type 10 (OMIM:615803, 1/2)
- IGF1R: growth delay due to insulin-like growth factor I resistance (OMIM:270450)
- MBD5 (methyl-CpG binding domain protein 5): 2q23.1 microdeletion syndrome (ORPHA:228402, frequent)
- MAU2: Cornelia de Lange syndrome (ORPHA:199, very frequent); Cornelia de Lange syndrome 7 (OMIM:621570, 11/14)
- PRR12: neuroocular syndrome 1 (OMIM:619539, 2/3)
- UBAP2L: neurodevelopmental disorder with impaired language, behavioral abnormalities, and dysmorphic facies (OMIM:620494, 4/4)
- DOCK7 (dedicator of cytokinesis 7): developmental and epileptic encephalopathy, 23 (OMIM:615859, 1/3); Early-onset epileptic encephalopathy-cortical blindness-intellectual disability-facial dysmorphism syndrome (ORPHA:411986, occasional)
- SOX10: Waardenburg-Shah syndrome (ORPHA:897, frequent); Peripheral demyelinating neuropathy-central dysmyelinating leukodystrophy-Waardenburg syndrome-Hirschsprung disease (ORPHA:163746, frequent)
- TUBGCP2: pachygyria, microcephaly, developmental delay, and dysmorphic facies, with or without seizures (OMIM:618737, 1/5)
- DDB1: White-Kernohan syndrome (OMIM:619426, 2/8)
- MAP1B: periventricular nodular heterotopia 9 (OMIM:618918, 1/1)
- HID1: developmental and epileptic encephalopathy 105 with hypopituitarism (OMIM:619983, 6/6)
- FGFR1: Non-syndromic metopic craniosynostosis (ORPHA:3366, frequent); Trigonocephaly 1 (OMIM:190440)
- MED16 (mediator complex subunit 16): Guillouet-Gordon syndrome (OMIM:621220, 1/19)
- CDH11: Branchioskeletogenital syndrome (ORPHA:1299, very frequent); Elsahy-Waters syndrome (OMIM:211380, 2/3)
- HMGA2: 12q14 microdeletion syndrome (ORPHA:94063, occasional)
- NMNAT1: spondyloepiphyseal dysplasia, sensorineural hearing loss, impaired intellectual development, and leber congenital amaurosis (OMIM:619260, 1/3)
- SETD5: intellectual disability-facial dysmorphism syndrome due to SETD5 haploinsufficiency (OMIM:615761, 5/7)
- SETBP1: intellectual developmental disorder, autosomal dominant 29 (OMIM:616078, 2/6)
- EMC10: neurodevelopmental disorder with dysmorphic facies and variable seizures (OMIM:619264, 2/2)
- GJA5: chromosome 1q21.1 deletion syndrome (OMIM:612474, 1/21)
- NFIX: Marshall-Smith syndrome (OMIM:602535)
- SLC1A4: Spastic tetraplegia-thin corpus callosum-progressive postnatal microcephaly syndrome (ORPHA:447997, occasional)
- KMT2A: Wiedemann-Steiner syndrome (ORPHA:319182, occasional); Wiedemann-Steiner syndrome (OMIM:605130, 1/1)
- ERLIN2: Recessive intellectual disability-motor dysfunction-multiple joint contractures syndrome (ORPHA:280384, occasional); Autosomal spastic paraplegia type 18 (ORPHA:209951, occasional)
- NOTCH2 (notch receptor 2): acroosteolysis dominant type (OMIM:102500); Hajdu-Cheney syndrome (ORPHA:955, occasional)
- GJA8: chromosome 1q21.1 deletion syndrome (OMIM:612474, 1/21)
- CTCF: CTCF-related neurodevelopmental disorder (ORPHA:363611, occasional)
- AFF3: KINSSHIP syndrome (OMIM:619297, 10/18)
- RUSC2 (RUN and SH3 domain containing 2): intellectual developmental disorder, autosomal recessive 61 (OMIM:617773, 1/3)
- DOT1L: Nil-Deshwar neurodevelopmental syndrome (OMIM:621265, 1/9)
- TRMT10A: Primary microcephaly-mild intellectual disability-young-onset diabetes syndrome (ORPHA:391408, occasional)
- TAF6 (TATA-box binding protein associated factor 6): Alazami-Yuan syndrome (OMIM:617126, 4/4)
- PLCB4: auriculocondylar syndrome 2B (OMIM:620458, 1/1)
- ELFN1: Dursun-Ozgul neurodevelopmental syndrome (OMIM:621344, 1/1)
- SGSH: mucopolysaccharidosis type 3A (OMIM:252900)
- ZIC2: holoprosencephaly 5 (OMIM:609637, 4/30)
- HEATR3: Diamond-Blackfan anemia 21 (OMIM:620072, 2/6)
- NECTIN1: Cleft lip/palate-ectodermal dysplasia syndrome (ORPHA:3253, frequent)
- SMCHD1: arhinia, choanal atresia, and microphthalmia (OMIM:603457, occasional)
- PACS1: Schuurs-Hoeijmakers syndrome (OMIM:615009); Schuurs-Hoeijmakers syndrome (ORPHA:329224, occasional)
- TMEM94 (transmembrane protein 94): intellectual developmental disorder with cardiac defects and dysmorphic facies (OMIM:618316, 10/10)
- NOTCH3: autosomal recessive cerebral arteriopathy with subcortical infarcts and leukoencephalopathy 1 (OMIM:621295, 9/16)
- CDKL5: CDKL5-deficiency disorder (ORPHA:505652, occasional)
- KDM2B: neurodevelopmental disorder with congenital cardiac defects and variable renal and ocular abnormalities (OMIM:621474, 1/8)
- TTI2 (TELO2 interacting protein 2): intellectual developmental disorder, autosomal recessive 39 (OMIM:615541); Severe intellectual disability-short stature-behavioral abnormalities-facial dysmorphism syndrome (ORPHA:391307, occasional)
- EDN3: Waardenburg-Shah syndrome (ORPHA:897, frequent)
- SPOP: neurodevelopmental disorder with microcephaly and dysmorphic facies (OMIM:618828, 1/2)
- GNB2: neurodevelopmental disorder with hypotonia and dysmorphic facies (OMIM:619503, 1/12)
- FBXO28: developmental and epileptic encephalopathy 100 (OMIM:619777, 1/1)
- GNE: sialuria (OMIM:269921)
- KATNB1 (katanin regulatory subunit B1): lissencephaly 6 with microcephaly (OMIM:616212, 2/5)
- ZFX: intellectual developmental disorder, X-linked, syndromic 37 (OMIM:301118, 6/18)

Identifier: HP:0000664
Synonyms: Monobrow; Synophris; Unibrow
Parent terms: is a Abnormal eyebrow morphology; is a Facial hypertrichosis
